TG(18:1(11Z)/18:4(6Z,9Z,12Z,15Z)/20:1(11Z))
Homo sapiens, Harmonizome dataset HMDB Metabolites of Enzymes

Link: http://www.hmdb.ca/metabolites/HMDB49578
Set type: metabolite
Association: protein-metabolite associations by manual literature curation
Measurement: association by literature curation

Genes (34):
APOA4, MGLL, DGAT2, DGAT1, APOE, CPT1A, LPL, CEL, MTTP, PNPLA4, LIPG, SLC27A1, APOA5, CD36, PNLIPRP2, LIPF, MOGAT3, CPT2, APOC3, LIPA, CES1, CETP, MOGAT1, CPT1B, MOGAT2,
LIPE, PNPLA3, APOA1, PLB1, LIPC, APOB, PNLIP, PNLIPRP1, P4HB
